Phenotype: ventral rotation of lens
Species: Mus musculus
Database: Mouse Genome Informatics, Mammalian Phenotype annotations of single-gene genotypes
Description: a circular shift toward the ventral pole in the position of the equator of the lens relative to the optic nerve exit point
Identifier: MP:0010706
Parent terms: is a abnormal lens polarity

Genes whose perturbation gives this phenotype (3):
- Aldh1a3 (aldehyde dehydrogenase family 1, subfamily A3): Aldh1a3<tm1.1Pcn>/Aldh1a3<tm1.1Pcn> PMID:14623956
- Rxra (retinoid X receptor alpha): Rxra<tm1.1Pcn>/Rxra<tm1.1Pcn> PMID:19255444
- Rybp (RING1 and YY1 binding protein): Rybp<tm1Nisa>/Rybp<+> PMID:17470285
